Long QT Syndrome 2/3
Homo sapiens, Rat Genome Database disease ontology annotations

Identifier: DOID:9002081
Synonyms: LONG QT SYNDROME 2/3, DIGENIC; LQT2/3, DIGENIC
Parent terms: is a long QT syndrome
Evidence codes: IAGP association of genotype and phenotype

Genes annotated directly (1):
- KCNH2 (potassium voltage-gated channel subfamily H member 2): IAGP from ClinVar PMID:16922724
